Diffuse panbronchiolitis ORPHA:171700
Homo sapiens, Enrichr library Orphanet Augmented 2021

Set type: genes associated with a disease
Resource: http://www.orphadata.org/

Genes (102):
- FUT3 (fucosyltransferase 3 (Lewis blood group))
- LIPH (lipase H)
- KRT8 (keratin 8)
- CLDN4 (claudin 4)
- ITGB6 (integrin subunit beta 6)
- TMPRSS2 (transmembrane serine protease 2)
- ST6GALNAC1 (ST6 N-acetylgalactosaminide alpha-2,6-sialyltransferase 1)
- MUC2 (mucin 2, oligomeric mucus/gel-forming)
- RAB25 (RAB25, member RAS oncogene family)
- DUOX2 (dual oxidase 2)
- MISP (mitotic spindle positioning)
- SCGB2A1 (secretoglobin family 2A member 1)
- GGT6 (gamma-glutamyltransferase 6)
- GRHL2 (grainyhead like transcription factor 2)
- AC069513
- EPN3 (epsin 3)
- TFF1 (trefoil factor 1)
- TMC4 (transmembrane channel like 4)
- ATP2C2 (ATPase secretory pathway Ca2+ transporting 2)
- TRIM31 (tripartite motif containing 31)
- GPX2 (glutathione peroxidase 2)
- TJP3 (tight junction protein 3)
- SLC44A4 (solute carrier family 44 member 4)
- KPNA7 (karyopherin subunit alpha 7)
- KRT19 (keratin 19)
- TMPRSS4 (transmembrane serine protease 4)
- CEACAM7 (CEA cell adhesion molecule 7)
- TMEM184A (transmembrane protein 184A)
- MUC1 (mucin 1, cell surface associated)
- LLGL2 (LLGL scribble cell polarity complex component 2)
- ERN2 (endoplasmic reticulum to nucleus signaling 2)
- MYH14 (myosin heavy chain 14)
- ESRP1 (epithelial splicing regulatory protein 1)
- PIGR (polymeric immunoglobulin receptor)
- FAM3D (FAM3 metabolism regulating signaling molecule D)
- MUC4 (mucin 4, cell surface associated)
- S100A14 (S100 calcium binding protein A14)
- MUC13 (mucin 13, cell surface associated)
- LCN2 (lipocalin 2)
- POF1B (POF1B actin binding protein)
- SMIM22 (small integral membrane protein 22)
- WFDC2 (WAP four-disulfide core domain 2)
- MUC20 (mucin 20, cell surface associated)
- ERBB3 (erb-b2 receptor tyrosine kinase 3)
- PRR15L (proline rich 15 like)
- B3GNT3 (UDP-GlcNAc:betaGal beta-1,3-N-acetylglucosaminyltransferase 3)
- MUCL3 (mucin like 3)
- FXYD3 (FXYD domain containing ion transport regulator 3)
- DMBT1 (deleted in malignant brain tumors 1)
- EPS8L3 (EPS8 signaling adaptor L3)
- TMC5 (transmembrane channel like 5)
- TSPAN1 (tetraspanin 1)
- PTK6 (protein tyrosine kinase 6)
- AGR2 (anterior gradient 2, protein disulphide isomerase family member)
- SCNN1B (sodium channel epithelial 1 subunit beta)
- MUC5AC (mucin 5AC, oligomeric mucus/gel-forming)
- MYO5B (myosin VB)
- MST1R (macrophage stimulating 1 receptor)
- PRSS22 (serine protease 22)
- AGR3 (anterior gradient 3, protein disulphide isomerase family member)
- PKP3 (plakophilin 3)
- CAPN8 (calpain 8)
- RBBP8NL (RBBP8 N-terminal like)
- MYO5C (myosin VC)
- LAD1 (ladinin 1)
- PROM2 (prominin 2)
- SPDEF (SAM pointed domain containing ETS transcription factor)
- MS4A8 (membrane spanning 4-domains A8)
- ELF3 (E74 like ETS transcription factor 3)
- SACK1E (scaffolding CK1 anchoring protein E)
- GPRC5A (G protein-coupled receptor class C group 5 member A)
- PLEKHS1 (pleckstrin homology domain containing S1)
- TRIM29 (tripartite motif containing 29)
- TFF3 (trefoil factor 3)
- SCNN1A (sodium channel epithelial 1 subunit alpha)
- CEACAM5 (CEA cell adhesion molecule 5)
- PRSS8 (serine protease 8)
- CLDN3 (claudin 3)
- SDR16C5 (short chain dehydrogenase/reductase family 16C member 5)
- MUC16 (mucin 16, cell surface associated)
- PLEKHG6 (pleckstrin homology and RhoGEF domain containing G6)
- CAPN13 (calpain 13)
- ENTPD8 (ectonucleoside triphosphate diphosphohydrolase 8)
- FA2H (fatty acid 2-hydroxylase)
- BICDL2 (BICD family like cargo adaptor 2)
- CEACAM6 (CEA cell adhesion molecule 6)
- MLPH (melanophilin)
- EHF (ETS homologous factor)
- ESRP2 (epithelial splicing regulatory protein 2)
- EVPL (envoplakin)
- C9orf152 (chromosome 9 open reading frame 152)
- MUC5B (mucin 5B, oligomeric mucus/gel-forming)
- BPIFB1 (BPI fold containing family B member 1)
- FUT2 (fucosyltransferase 2 (H blood group))
- SLC6A14 (solute carrier family 6 member 14)
- MUC6 (mucin 6, oligomeric mucus/gel-forming (gene/pseudogene))
- FOXA1 (forkhead box A1)
- CDH1 (cadherin 1)
- TTC39A (tetratricopeptide repeat domain 39A)
- CXCL17 (C-X-C motif chemokine ligand 17)
- CAPN9 (calpain 9)
- ITGB4 (integrin subunit beta 4)
